Gene list: Human enteric coronavirus 4408 nucleocapsid protein (gene: N)
Species: Homo sapiens
Database: Enrichr library Virus-Host PPI P-HIPSTer 2020
Set type: human proteins that interact, or are predicted to interact, with a virus or viral protein
Resource: http://phipster.org/

Genes (16):
ATM, CSNK2A1, ELAVL1, GRB2, GSK3B, SFN, SRC, STAT1, TRIB3, VCAM1, YWHAB, YWHAE, YWHAG, YWHAH, YWHAQ, YWHAZ
